CXCL2 (Homo sapiens): relations recorded in curated interaction databases

CXCL2 interacts with CCL11 (IntAct/BioGRID) [PMID 28381538]; CCL21 (IntAct/BioGRID) [PMID 28381538]; CCL28 (IntAct/BioGRID) [PMID 28381538]; CCL5 (IntAct/BioGRID) [PMID 28381538]; CCL8 (IntAct/BioGRID) [PMID 28381538]; COA3 (BioGRID) [PMID 33961781]; COPS5 (IntAct/BioGRID) [PMID 21145461]; CXCL1 (BioGRID) [PMID 33961781]; CXCL11 (IntAct/BioGRID) [PMID 28381538]; CXCL12 (IntAct/BioGRID) [PMID 28381538]; CXCL14 (IntAct/BioGRID) [PMID 28381538]; CXCL3 (BioGRID) [PMID 33961781]; CXCL5 (IntAct/BioGRID) [PMID 28381538]; CXCL6 (IntAct/BioGRID) [PMID 28381538]; CXCL9 (IntAct/BioGRID) [PMID 28381538]; CXCR1 (HPRD) [PMID 9260277]; CXCR2 (DIP/HPRD) [PMID 8702798]; DPP4 (IntAct) [PMID 18275857, 21314817]; DUSP3 (BioGRID) [PMID 33961781]; EPS8 (BioGRID) [PMID 21988832]; KLF3 (IntAct) [PMID 33179750]; KLF6 (IntAct) [PMID 24634218]; MAZ (IntAct) [PMID 33179750]; NR1I2 (IntAct) [PMID 33179750]; PF4 (IntAct/BioGRID) [PMID 28381538].
CXCL2 interacts with PIK3R1 (BioGRID) [PMID 18624398]; PIK3R5 (IntAct) [PMID 18230642, 18624398]; PLG (HPRD) [PMID 10928473]; RC3H1 (BioGRID) [PMID 31451648]; RELA (IntAct) [PMID 24634218]; RXRG (IntAct) [PMID 33179750]; SMAD4 (IntAct) [PMID 33179750]; XCL1 (IntAct/BioGRID) [PMID 28381538]; XCL2 (IntAct/BioGRID) [PMID 28381538].